# cellular response to chemical stress

Organism: Aspergillus nidulans FGSC A4
Source: Gene Ontology annotations
Aspect: biological process
Evidence codes: IEA electronic annotation

Any process that results in a change in state or activity of a cell (in terms of movement, secretion, enzyme production, gene expression, etc.) as a result of a chemical stimulus indicating the organism is under stress.

Genes annotated directly (2):
- fhpA (flavohemoprotein): involved in, IEA
- ANIA_03522 (flavohemoglobin fhbB): involved in, IEA

Further genes annotated to more specific terms (95):
ace1 adaB aldA AN0641 AN0656 AN1805 AN2204 AN2882 AN4029 AN5440 AN6010 AN7484 AN7799 AN8690 ANIA_00134 ANIA_00785 ANIA_00836 ANIA_00879 ANIA_01131 ANIA_01545 ANIA_01853 ANIA_01932 ANIA_02030 ANIA_02269 ANIA_02343
ANIA_02846 ANIA_03065 ANIA_03687 ANIA_03973 ANIA_04010 ANIA_04215 ANIA_04301 ANIA_04304 ANIA_04483 ANIA_04747 ANIA_05046 ANIA_05324 ANIA_05611 ANIA_05666 ANIA_06024 ANIA_06045 ANIA_07029 ANIA_07041 ANIA_07335 ANIA_07668 ANIA_08080 ANIA_08837 ANIA_08860 ANIA_09464 ANIA_10223
ANIA_10562 ANIA_11510 atfA atp9 catA ccp1 cdcA cmkA csmA enoA get3 gldB glr1 gpdA hdaA hsp60 hsp70 ipp1 katG kexB mpkC napA nikA pbsA pim1
prxA rgsA rsmA sakA schA sho1 sidA sidC sitA sod2 sodA srrA sskA sskB ste20 tah18 tcsB tpsA trr1 ypdA

Identifier: GO:0062197
Parent terms: is a cellular response to stress; is a cellular response to chemical stimulus
Child terms with annotated genes: cellular response to oxidative stress (63); cellular response to osmotic stress (38); cellular response to nitrosative stress (2)
